Organism: Homo sapiens
Source: singleCellBase
Tissue: Bladder

Markers, PMID 32460812 (3):
KRT14, KRT5, KRT6A

Cell type: Tumor cells, Bladder
Subtypes: Basal Tumor cells
Papers: Single-cell RNA sequencing reveals the tumor microenvironment and facilitates strategic choices to circumvent treatment failure in a chemorefractory bladder cancer patient
